Gene set: WDR86
Species: Homo sapiens
Database: Enrichr library BioPlex 2017
Set type: proteins that physically interact with the named protein or belong to its complex
Resource: http://bioplex.hms.harvard.edu/

Genes (13):
- CCT5 (chaperonin containing TCP1 subunit 5)
- PDCL (phosducin like)
- PFDN4 (prefoldin subunit 4)
- PPP2CA (protein phosphatase 2 catalytic subunit alpha)
- CCT6A (chaperonin containing TCP1 subunit 6A)
- CCT4 (chaperonin containing TCP1 subunit 4)
- CCT2 (chaperonin containing TCP1 subunit 2)
- CCT3 (chaperonin containing TCP1 subunit 3)
- TXNDC9 (thioredoxin domain containing 9)
- IPCEF1 (interaction protein for cytohesin exchange factors 1)
- TCP1 (t-complex 1)
- CCT7 (chaperonin containing TCP1 subunit 7)
- CCT6B (chaperonin containing TCP1 subunit 6B)
